regulation of adaptive immune response based on somatic recombination of immune receptors built from immunoglobulin superfamily domains
Homo sapiens, Gene Ontology annotations

Any process that modulates the frequency, rate, or extent of an adaptive immune response based on somatic recombination of immune receptors built from immunoglobulin superfamily domains. An example of this process is found in the Gnathostomata.

Identifier: GO:0002822
Parent terms: is a regulation of adaptive immune response
Regulates: regulates adaptive immune response based on somatic recombination of immune receptors built from immunoglobulin superfamily domains
Child terms with annotated genes: regulation of germinal center formation (5); regulation of tolerance induction dependent upon immune response (3); regulation of T cell mediated immunity (101); regulation of B cell mediated immunity (39); negative regulation of adaptive immune response based on somatic recombination of immune receptors built from immunoglobulin superfamily domains (62); positive regulation of adaptive immune response based on somatic recombination of immune receptors built from immunoglobulin superfamily domains (104); regulation of T-helper 1 type immune response (34); regulation of T-helper 17 type immune response (36)
Aspect: biological process
Evidence codes: IEA electronic annotation

Genes annotated directly (1):
- CD55 (CD55 molecule (Cromer blood group)): involved in, IEA

Further genes annotated to more specific terms (178):
AGER, AHR, ANXA1, ARG1, ARID5A, ASCL2, AZGP1, B2M, BATF, BCL6, BRD2, BRD4, BTK, BTLA, C4BPA, C4BPB, CARD9, CCL19, CCR2, CD1A, CD1B, CD1C, CD1D, CD1E, CD226,
CD274, CD4, CD46, CD69, CD7, CD80, CD81, CEACAM1, CLC, CLCF1, CLEC6A, CLEC7A, CR1, CR1L, CR2, CYRIB, DENND1B, EBI3, EP300, EPHB2, FADD, FBXO38, FCGR2B, FOXJ1, FOXP3,
FUT7, FZD5, HAVCR2, HFE, HLA-A, HLA-B, HLA-C, HLA-DRA, HLA-DRB1, HLA-DRB3, HLA-E, HLA-F, HLA-G, HLA-H, HMCES, HMGB1, HSPD1, IFNA2, IFNB1, IL10, IL12A, IL12B, IL12RB1, IL12RB2, IL18,
IL18BP, IL18R1, IL1B, IL1R1, IL2, IL23A, IL23R, IL27, IL27RA, IL33, IL33R, IL4, IL40, IL4I1, IL6, IL6ST, JAK3, JUNB, KLHL22, KLRC1, KLRD1, KMT5B, KMT5C, LAG3, LGALS1,
LGALS9, LILRB1, LILRB4, LOXL3, MAD2L2, MALT1, MAP3K7, MAPK3, MEF2C, MIR21, MLH1, MR1, MSH2, NCKAP1L, NECTIN2, NFKBID, NFKBIZ, NLRP10, NLRP3, NMU, OPA1, PARP3, PAXIP1, PDCD1, PLA2G4A,
PMS2, PRKAA1, PRKCQ, PRKCZ, PTPRC, PVR, RAET1E, RAET1G, RAET1L, RC3H1, RC3H2, RIF1, RIPK3, RSAD2, SECTM1, SHLD1, SHLD2, SHLD3, SLAMF1, SLC11A1, SLC15A4, SLC22A13, SMAD7, SOCS5, STAT5A,
STX7, SUPT6H, SUSD4, TBX21, TFRC, TGFB1, TNFAIP3, TNFRSF14, TNFRSF1B, TNFSF13, TNFSF18, TNFSF4, TP53BP1, TRAF2, TRAF6, TREM2, TRPM4, UFL1, ULBP1, ULBP2, ULBP3, USP5, WAS, XCL1, YWHAG,
ZBTB1, ZC3H12A, ZP3
